Disease: retinitis pigmentosa 84
Species: Danio rerio
Database: Alliance of Genome Resources disease annotations
Description: A retinitis pigmentosa characterized by onset of night blindness between ages 3 and 4 years and complete blindness as early as age 7 that has material basis in homozygous or compound heterozygous mutation in the DHX38 gene on chromosome 16q22.2.
Identifier: DOID:0112141
Synonyms: DHX38-RELATED CONDITION; RP84
Parent terms: is a autosomal recessive disease; is a retinitis pigmentosa
Evidence codes: IEA electronic annotation

Associated genes (1):
- dhx38 (DEAH-box helicase 38): implicated via orthology, IEA based on DHX38 (Hsa)
